Organism: Caenorhabditis elegans
Source: Gene Ontology annotations
Aspect: biological process
Evidence codes: IBA biological aspect of ancestor; IDA direct assay; IEA electronic annotation

Genes annotated directly (6):
- sod-1: involved in, IDA PMID:16234242; IEA
- sod-2: involved in, IEA
- sod-3: involved in, IEA
- sod-4: involved in, IDA PMID:9628580; IEA
- sod-5: involved in, IEA
- Y52B11A.3 (Cytochrome-b5 reductase;cytochrome-b5 reductase): involved in, IBA

Further genes annotated to more specific terms (3):
- bli-3 (Dual oxidase 1)
- duox-2 (NAD(P)H oxidase (H2O2-forming))
- prdx-2 (Peroxiredoxin prdx-2)

GO term: superoxide metabolic process
The chemical reactions and pathways involving superoxide, the superoxide anion O2- (superoxide free radical), or any compound containing this species.
Identifier: GO:0006801
Synonyms: oxygen free radical metabolic process; oxygen free radical metabolism; superoxide free radical metabolic process; superoxide free radical metabolism; superoxide metabolism
Parent terms: is a reactive oxygen species metabolic process
Child terms with annotated genes: removal of superoxide radicals (6); superoxide anion generation (2)
